Organism: Mus musculus
Source: Enrichr library MGI Mammalian Phenotype 2017
Set type: genes associated with a phenotype

Genes (48):
Bcl10, Blnk, Btk, Cd4, Cd40, Cd40lg, Cd79a, Chrna4, Chrna7, Chrnb2, Crlf2, Cxcl9, Dbnl, Cr2, Foxn1, Ifng, Ighm, Il15, Il1r1, Il23a, Il2rg, Il5ra, Il6st, Irf4, Lig4,
Lta, Malt1, Map3k14, Map4k3, Nfatc1, Nfkb1, Nfkb2, Id3, Pax5, Pik3cd, Pik3cg, Polq, Pou2af1, Pou2f2, Prkdc, Pttg1, Rag1, Cd36, Sh3bp2, Sharpin, Tlr1, Tnf, Tnfsf13b

Gene list: MP:0002460 decreased immunoglobulin level
